Organism: Homo sapiens
Source: Harmonizome
Statements describing functions of genes distilled from biomedical publications

daytoday: CRP, LBP
aurkaip1: AURKA, AURKAIP1
  aurora kinase A interacting protein 1.  (NCBI Entrez Gene Database, 54998)
dtt: ABCA1, QSOX1
bdh2: ACAT1, BDH1, BDH2, OXCT1
  3-hydroxybutyrate dehydrogenase, type 2.  (NCBI Entrez Gene Database, 56898)
pvl1392: CSF1, KITLG
rl952: B4GALT1, CYP1A1, FUT7, RHOA, SPP1
nsl: HCFC1, KMT2A, WDR5
plcprf5: FXYD5, PROZ
bud13: BUD13, MLXIPL, ZPR1
  BUD13 homolog (S. cerevisiae).  (NCBI Entrez Gene Database, 84811)
d40: ABL1, KNL1
tbc1d4: SLC2A4, TBC1D1, TBC1D4
  TBC1 domain family, member 4.  (NCBI Entrez Gene Database, 9882)
miapaca2: HIF1A, PARG, PER1
eif4a1: EIF4A1, PKP1
  eukaryotic translation initiation factor 4A1.  (NCBI Entrez Gene Database, 1973)
fam96b: CIAO2B, LMNA, TCF4
  family with sequence similarity 96, member B.  (NCBI Entrez Gene Database, 51647)
shf: ALK, SHF, WIF1
  Src homology 2 domain containing F.  (NCBI Entrez Gene Database, 90525)
xrccs: XRCC1, XRCC2, XRCC3, XRCC4
nek4: NEK4, RPGRIP1, RPGRIP1L
  NIMA-related kinase 4.  (NCBI Entrez Gene Database, 6787)
ibrutinib: AKT1, BCL2, BTK, PIK3CA, PLCG2, VWF
  A member of the class of acrylamides that is (3R)-3-[4-amino-3-(4-phenoxyphenyl)pyrazolo[3,4-d]pyrimidin-1-yl]piperidine in which the piperidine nitrogen is replaced by an acryloyl group. A selective and covalent inhibitor of the enzyme Bruton's tyrosine kinase, it is used for treatment of B-cell malignancies. (Chemical Entities of Biological Interest Ontology, CHEBI_76612)
kcl22: ANXA1, SPAG9
andthe: FLT4, VEGFA
trim56: TLR3, TRIM56
  tripartite motif containing 56.  (NCBI Entrez Gene Database, 81844)
cooccupy: NANOG, PAXIP1, POU5F1, SOX2
parp16: EIF2AK3, ERN1, PARP16
  poly (ADP-ribose) polymerase family, member 16.  (NCBI Entrez Gene Database, 54956)
cgacgb: CHGA, CHGB
cs1: ACAN, CD244, SLAMF7
  cell line derived from -666 (Catalogue of Somatic Mutations In Cancer)
camk1g: CABIN1, CAMK1G, SUSD2
  calcium/calmodulin-dependent protein kinase IG. This gene encodes a protein similar to calcium/calmodulin dependent protein kinase, however, its exact function is not known. [provided by RefSeq, Jul 2008] (NCBI Entrez Gene Database, 57172)
act1traf6tak1mediated: IL17A, JAK1, MAP3K7, TRAF3IP2, TRAF6
xrcc301: CCND1, XRCC1, XRCC3
syncytiotrophoblastlike: ATP2B1, ATP2B2, ATP2B3, ATP2B4
gper1: ESRRA, GPER1

Collection: GeneRIF Biological Term Annotations
